Phenotype: onion stage spermatid
Species: Drosophila melanogaster
Database: FlyBase phenotype annotations (phenotypic class, or the anatomical structure affected)
Description: A round spermatid containing a spherical Nebenkern with an onion-like arrangement of mitochondrial material. The axoneme begins to grow out from the basal body inserted at the base of the nucleus and the Golgi complexes have fused to form the acroblast and acrosomal granule located at the apical side of the nucleus, opposite the basal body. There is a prominent protein body in the nucleus.
Identifier: FBbt:00004945
Parent terms: is a spermatid
Child terms with annotated genes: Nebenkern (77)

Genes whose perturbation gives this phenotype (68):
- mcl(3)Z4617 (mcl(3)Z4617): mcl(3)Z4617<Z4617> PMID:15166148
- mcl(3)Z3370 (mcl(3)Z3370): mcl(3)Z3370<Z3370> PMID:15166148
- asp (abnormal spindle): asp<1> PMID:11352927
- mcl(3)Z1641 (mcl(3)Z1641): mcl(3)Z1641<Z1641> PMID:15166148
- mcl(3)Z3822 (mcl(3)Z3822): mcl(3)Z3822<Z3822> PMID:15166148
- mcl(3)Z2138 (mcl(3)Z2138): mcl(3)Z2138<Z2138> PMID:15166148
- fbl (fumble): fbl<1> PMID:19602483
- mcl(2)Z4579 (mcl(2)Z4579): mcl(2)Z4579<Z4579> PMID:15166148
- chic (chickadee): chic<01320> PMID:9450933; chic<37> PMID:9450933; chic<8A> PMID:9450933; 3 more
- mcl(2)Z0198 (mcl(2)Z0198): mcl(2)Z0198<Z0198> PMID:15166148
- mcl(3)Z5839 (mcl(3)Z5839): mcl(3)Z5839<Z5839> PMID:15166148
- nesd (nessun dorma): nesd<EY08338> PMID:21187330
- asl (asterless): asl<1> PMID:9700163
- CycB (Cyclin B): CycB<2g>
- mcl(3)Z1483 (mcl(3)Z1483): mcl(3)Z1483<Z1483> PMID:15166148
- asun (asunder): asun<f02815> PMID:19357193
- Incenp (Inner centromere protein): Incenp<EP2340> PMID:16507586
- mcl(2)Z0338 (mcl(2)Z0338): mcl(2)Z0338<Z0338> PMID:15166148
- mcl(3)Z2761 (mcl(3)Z2761): mcl(3)Z2761<Z2761> PMID:15166148
- mcl(3)Z3320 (mcl(3)Z3320): mcl(3)Z3320<Z3320> PMID:15166148
- lds (lodestar): lds<hor-rvP2> PMID:19047413
- Rae1 (Rae1): Rae1<Z5584> PMID:23788425
- polo (polo): polo<2> PMID:9914376; polo<1> PMID:9914376; polo<1> PMID:9813088
- mcl(2)Z0218 (mcl(2)Z0218): mcl(2)Z0218<Z0218> PMID:15166148
- mcl(3)Z2086 (mcl(3)Z2086): mcl(3)Z2086<Z2086> PMID:15166148
- mcl(3)Z5502 (mcl(3)Z5502): mcl(3)Z5502<Z5502> PMID:15166148
- BubR1 (Bub1-related kinase): BubR1<unspecified> PMID:10402457; BubR1<D1326N> PMID:15166148
- rux (roughex): rux<9> PMID:8020092; rux<+t6.0> PMID:8020092
- mcl(3)Z5578 (mcl(3)Z5578): mcl(3)Z5578<Z5578> PMID:15166148
- tous (testes of unusual size): tous<MB01614> PMID:34822845
- mcl(3)Z1550 (mcl(3)Z1550): mcl(3)Z1550<Z1550> PMID:15166148
- p53 (p53): p53<E8> PMID:28945745
- larp (La related protein): larp<S003108> PMID:17951964; larp<43> PMID:17951964
- mcl(3)Z0317 (mcl(3)Z0317): mcl(3)Z0317<Z0317> PMID:15166148
- Syx13 (Syntaxin 13): Syx13<ff16> PMID:11732848
- fzo (fuzzy onions): fzo<2> PMID:9230308; fzo<1> PMID:9230308
- mmm (missing minor mitochondria): mmm<MB04232> PMID:34822845
- mcl(3)Z3426 (mcl(3)Z3426): mcl(3)Z3426<Z3426> PMID:15166148
- Det (Deterin): Det<Z2775> (heat sensitive) PMID:21865602
- eRF3 (eukaryotic translation release factor 3): eRF3<63D> PMID:9556329
- mcl(3)Z5121 (mcl(3)Z5121): mcl(3)Z5121<Z5121> PMID:15166148
- mcl(3)Z1492 (mcl(3)Z1492): mcl(3)Z1492<Z1492> PMID:15166148
- Cog7 (Component of oligomeric golgi complex 7): Cog7<unspecified> PMID:22946051
- sac (sterile affecting ciliogenesis): sac<MB11257> PMID:34822845
- mcl(3)Z3298 (mcl(3)Z3298): mcl(3)Z3298<Z3298> PMID:15166148
- ssp3 (short spindle 3): ssp3<M1> PMID:32527956; ssp3<M3> PMID:32527956
- mcl(3)Z3401 (mcl(3)Z3401): mcl(3)Z3401<Z3401> PMID:15166148
- mcl(2)Z3384 (mcl(2)Z3384): mcl(2)Z3384<Z3384> PMID:15166148
- mcl(3)Z4085 (mcl(3)Z4085): mcl(3)Z4085<Z4085> PMID:15166148
- mmei-1 (mmei-1): mmei-1<1> PMID:9267182
- Zw10 (Zeste-white 10): Zw10<16> PMID:8794856; Zw10<4> PMID:8794856; Zw10<17> PMID:8794856
- spd-2 (spindle defective 2): spd-2<G20143>
- bel (belle): bel<neo30> PMID:15572142
- f7 (f7): f7<1> PMID:9267182
- mcl(3)Z6257 (mcl(3)Z6257): mcl(3)Z6257<Z6257> PMID:15166148
- mcl(3)Z5468 (mcl(3)Z5468): mcl(3)Z5468<Z5468> PMID:15166148
- ND-ACP (NADH dehydrogenase (ubiquinone) acyl carrier protein): ND-ACP<j4A6> PMID:10394906
- mcl(2)Z3534 (mcl(2)Z3534): mcl(2)Z3534<Z3534> PMID:15166148
- ms(3)Z4934: ms(3)Z4934<Z4934> PMID:15166148
- mcl(3)Z2094 (mcl(3)Z2094): mcl(3)Z2094<Z2094> PMID:15166148
- mcl(3)Z4141 (mcl(3)Z4141): mcl(3)Z4141<Z4141> PMID:15166148
- mcl(3)Z5860 (mcl(3)Z5860): mcl(3)Z5860<Z5860> PMID:15166148
- mcl(3)Z0589 (mcl(3)Z0589): mcl(3)Z0589<Z0589> PMID:15166148
- mcl(3)Z0777 (mcl(3)Z0777): mcl(3)Z0777<Z0777> PMID:15166148
- Ipo9 (Importin 9): Ipo9<KO> PMID:33632744
- gish (gilgamesh): gish<04895> PMID:19269340
- mcl(3)Z1956 (mcl(3)Z1956): mcl(3)Z1956<Z1956> PMID:15166148
- mcl(3)Z1898 (mcl(3)Z1898): mcl(3)Z1898<Z1898> PMID:15166148

Further genes annotated to more specific terms (62):
bob, bol, bond, brun, chb, cia, dbf, dia, dow, Drp1, dud, emm, Exo84, fermata, fsco, fwd, fws, ghi, Gorab, Grip128, Grip75, Grip84, gru, HBS1, Hsp83,
kl-2, Klp3A, knon, KrT95D, milt, ms(1)413, ms(1)516, ms(2)3R, ms(2)43C, ms(2)Fra-15, ms(2)Fra-38, ms(2)Fra-4, ms(3)Z2203, ms(3)Z3741, nkg, nudE, Opa1, orb2, park, pbl, pelo, Pif1A, Pink1, porin, Ppcs,
Rab1, Rab11, ref(2)P, rho-7, sau, Sec8, sgo, shk, tbrd-1, tsr, vib, zip
